# delayed bone mineralization

Organism: Mus musculus
Source: Mouse Genome Informatics, Mammalian Phenotype annotations of single-gene genotypes

late onset of the process by which minerals are deposited into bone

Genes whose perturbation gives this phenotype (5):
- Alpl (alkaline phosphatase, liver/bone/kidney): Alpl<tm2.1Jlm>/Alpl<+> PMID:25716980
- Ano6 (anoctamin 6): Ano6<tm1Avor>/Ano6<tm1Avor> PMID:22936354; Ano6<Gt(RRF355)Byg>/Ano6<Gt(RRF355)Byg> PMID:22936354
- Chsy1 (chondroitin sulfate synthase 1): Chsy1<tm1Lex>/Chsy1<tm1Lex> PMID:22280990
- Ebf1 (early B cell factor 1): Ebf1<tm1Rug>/Ebf1<tm1Rug> PMID:19130908
- Mia3 (MIA SH3 domain ER export factor 3): Mia3<tm1Lex>/Mia3<tm1Lex> PMID:21606205

Identifier: MP:0020138
Parent terms: is a abnormal bone mineralization
